Organism: Homo sapiens
Source: Enrichr library GO Biological Process 2026
Set type: genes annotated to a Gene Ontology biological process
Resource: http://www.geneontology.org/

Genes (17):
B4GALT5 B4GALT6 CADM4 CFH CNTNAP1 EIF2B1 EIF2B2 EIF2B3 EIF2B4 EIF2B5 GPM6B HES5 MYRF NSUN5 PLP1 SOX10 TPPP

Set: Oligodendrocyte Development (GO:0014003)
